Organism: Homo sapiens
Source: Harmonizome dataset GO Cellular Component Annotations 2025
Set type: cellular component
Association: gene-cellular component associations from curated gene annotations
Measurement: association by literature curation

Genes (53):
RPL30, RPL27, RPL7, RPL39L, RPL14, MRPL13, RPL15, RPL26, RPL13A, RPL10A, RPL4, RPL3L, RPL27A, RPL7L1, RPL29, RPL12, RPL35, RPL37, RPL22, RPLP0, RPL5, RPL11, RPL8, RPL6, RPL18,
RSL24D1, RPL3, RPL36A, RPL10L, RPL36, RPL31, RPL26L1, RPL37A, RPL17-C18orf32, RPL35A, RPL32, RPL28, RPL34, RPL18A, RPL19, RBM3, RPL23A, RPL36AL, RPL39, UBA52, RPL38, RPL9, RPLP1, RPL7A, RPL23,
RPL41, RPLP2, RPL21

Gene list: large ribosomal subunit
The larger of the two subunits of a ribosome. Two sites on the ribosomal large subunit are involved in translation, namely the aminoacyl site (A site) and peptidyl site (P site). (Gene Ontology, GO_0015934)
Link: http://amigo.geneontology.org/amigo/term/GO:0015934
